Organism: Mus musculus
Source: miEAA, GO Annotations indirect mature

microRNAs (2):
mmu-miR-340-5p, mmu-miR-362-5p

microRNA set: mating plug formation (GO:0042628)
